# Oxotremorine

Organism: Homo sapiens
Source: DSigDB
Evidence: text mining of abstracts

Genes named with it (120):
- AATF (apoptosis antagonizing transcription factor): PMID 20050840, 20050972, 24214089, 24214089, 22095037, 24860736
- ABCA1 (ATP binding cassette subfamily A member 1): PMID 22367622, 22330066, 24338484, 20445555, 20424128, 22923287
- ACE (angiotensin I converting enzyme): PMID 21636352, 21779569, 20144258, 22095883, 20078079
- ACHE (acetylcholinesterase (Yt blood group)): PMID 20050840, 20158466, 24214089, 23494944, 23685859, 22418730
- ACKR5 (atypical chemokine receptor 5): PMID 21787235, 24206061, 24852948, 24852948, 23470311, 22570747
- ACSM3 (acyl-CoA synthetase medium chain family member 3): PMID 22666419, 22257159, 24953562, 24953562, 20096012, 20096012
- AGT (angiotensinogen): PMID 23243444, 21826167, 23087143, 21165332, 22279681
- AKR1B1 (aldo-keto reductase family 1 member B): PMID 23714466, 21177307, 22505206, 23221715, 24314868, 24971028
- ALB (albumin): PMID 24853265, 24862489, 22837963, 23993592, 22737676, 24522468
- APP (amyloid beta precursor protein): PMID 20083179, 20083179, 19674859, 19674859, 20096749, 20096749
- ATP1B1 (ATPase Na+/K+ transporting subunit beta 1): PMID 22586498, 23417789, 21909813, 20877565, 23807168
- ATP8A2 (ATPase phospholipid transporting 8A2): PMID 24285497, 21964243, 21310006, 21300025, 21244426, 23047663
- AURKB (aurora kinase B): PMID 20156174, 24172299, 20140007, 23333093, 21801144, 25010646
- BBS9 (Bardet-Biedl syndrome 9): PMID 19674859, 20127915, 24000765, 25010646, 24103292, 24342507
- BCL2 (BCL2 apoptosis regulator): PMID 21293955, 22573016, 23313191, 19269153, 20423994, 20423994
- BDNF-AS (BDNF antisense RNA): PMID 22211685, 21861094, 24508265, 20064606, 20197647, 24933592
- BORA (BORA aurora kinase A activator): PMID 21640647, 22720840, 23135094, 23705670, 23805775, 21856996
- CASP3 (caspase 3): PMID 20607746, 23955052, 21696705, 21967781, 24561153, 21167021
- CASP9 (caspase 9): PMID 23615977, 23665936, 21743966, 23270479, 24579782, 20015867
- CBL (Cbl proto-oncogene): PMID 23990052, 21978785, 24447094, 23597175, 21544063, 24216701
- CBX8 (chromobox 8): PMID 21742039, 20729872, 18818108, 20522783, 22114073, 21468543
- CCL4L2 (C-C motif chemokine ligand 4 like 2): PMID 20134098, 21682898, 22768975, 24947273, 23616769, 21364905
- CDH2 (cadherin 2): PMID 23553645, 23553645, 22507272, 22307971, 22971992, 22971992
- CDK4 (cyclin dependent kinase 4): PMID 19819432, 20686221, 23884787, 20015867, 20232120, 21468543
- CDT1 (chromatin licensing and DNA replication factor 1): PMID 23483203, 23920278, 20817945, 20817945, 24335094, 22438067
- CEBPZ (CCAAT enhancer binding protein zeta): PMID 21257259, 20606042, 20686221, 21199169, 21199169
- COMT (catechol-O-methyltransferase): PMID 23493529, 21144097, 20708377, 20628004, 22707271, 20725062
- CSH1 (chorionic somatomammotropin hormone 1): PMID 23971865, 20699580, 22730927, 23994611, 23793133, 20599603
- CSN2 (casein beta): PMID 21240841, 24054208, 24359816, 24359816, 22574903, 24096034
- CYCS (cytochrome c, somatic): PMID 24009859, 23665936, 22583593, 19781850, 21743966, 22019691
- CYGB (cytoglobin): PMID 23920278, 23674377, 21801144, 23674609, 22000673, 23268924
- CYP2C8 (cytochrome P450 family 2 subfamily C member 8): PMID 22532034, 22532034, 22532034, 21801144, 23210776, 23268924
- DDR2 (discoidin domain receptor tyrosine kinase 2): PMID 23140294, 20156466, 22639911, 22879598, 23594085, 21209038
- DECR1 (2,4-dienoyl-CoA reductase 1): PMID 21434871, 23201067, 22879598, 21165332, 24392721, 20203069
- DHFR (dihydrofolate reductase): PMID 23072320, 24489859, 20599603, 22221825, 19887561, 22127373
- DNMT1 (DNA methyltransferase 1): PMID 24009774, 20423306, 22405694, 21510884, 19856314, 24324066
- DYRK1A (dual specificity tyrosine phosphorylation regulated kinase 1A): PMID 20513639, 22541285, 24039182, 24039182, 24453307
- EDN1 (endothelin 1): PMID 22796455, 22796455, 22796455, 20108902, 20108902, 20021702
- EGFR (epidermal growth factor receptor): PMID 19855084, 21391127, 21742039, 21538846, 24366444, 22923287
- ELF3 (E74 like ETS transcription factor 3): PMID 20702817, 23313191, 22057492, 21344159, 22507272, 24518414
- EPHB2 (EPH receptor B2): PMID 21882252, 21982844, 20346928, 22923287, 24307060, 21170718
- ESR1 (estrogen receptor 1): PMID 22662208, 22976781, 21411498, 23322423, 22959059
- F3 (coagulation factor III, tissue factor): PMID 24056410, 24606536, 22101170, 24481129, 19712679
- FN1 (fibronectin 1): PMID 24389406, 23141425, 22652374, 21170718, 22022384, 22639915
- G6PC1 (glucose-6-phosphatase catalytic subunit 1): PMID 21551947, 21551947, 20622468, 22033300, 22361881, 21812644
- GINS1 (GINS complex subunit 1): PMID 21750518, 20699580, 20373869, 21810286, 22361881, 23597175
- GLI2 (GLI family zinc finger 2): PMID 23840454, 22684779, 24481129, 23616769, 20203069
- GPX1 (glutathione peroxidase 1): PMID 21431364, 23194532, 23098525, 20852116, 20796081, 20682303
- GYPE (glycophorin E (MNS blood group)): PMID 20666626, 21632963, 21632963, 21632963, 21458546
- HBB (hemoglobin subunit beta): PMID 22181074, 23803878, 24015697, 24342074, 24855338, 22329631
- HEBP1 (heme binding protein 1): PMID 21999148, 22932898, 22367622, 20852116, 20852116, 20729872
- HIF1A (hypoxia inducible factor 1 subunit alpha): PMID 24558360, 20346928, 22405694, 20514403, 22971992
- HLP (hyperkeratosis lenticularis perstans): PMID 23674377, 22532034, 23674609, 24392691, 24392691
- HMOX1 (heme oxygenase 1): PMID 23845383, 24585444, 24447094, 24447094, 22137262, 22137262
- HNF4A (hepatocyte nuclear factor 4 alpha): PMID 21551947, 21551947, 20622468, 22033300, 21796625, 21812644
- HSPA5 (heat shock protein family A (Hsp70) member 5): PMID 20078855, 21257259, 21199322, 22057492, 23807168
- HSPB2 (heat shock protein family B (small) member 2): PMID 21743966, 22116673, 22116673, 21766215, 25059833, 25059833
- ICAM1 (intercellular adhesion molecule 1): PMID 20487003, 20487003, 23514230, 22570747, 20605696, 22056360
- IDE (insulin degrading enzyme): PMID 21198541, 24307060, 23318137, 24066304, 21372039
- IGF2 (insulin like growth factor 2): PMID 22347413, 23554734, 23554734, 20346928, 21468543, 21372039
- IGFBP1 (insulin like growth factor binding protein 1): PMID 22416799, 21538846, 24008975, 22749181, 22312273, 21812644
- IL10 (interleukin 10): PMID 21315679, 21144096, 23527714, 20175943, 24096104, 23461615
- IL18 (interleukin 18): PMID 24746834, 24206061, 21641991, 22050122, 24477251, 21372039
- IL1B (interleukin 1 beta): PMID 20463965, 21139292, 20108331, 19602116, 21682898, 20735845
- IL4 (interleukin 4): PMID 21684134, 19851801, 23844688, 24754510, 23839108
- IL6 (interleukin 6): PMID 23871988, 24746834, 21139292, 24096104, 20533245, 20463297
- INS (insulin): PMID 21144096, 21144097, 22464150, 21779555, 23803878, 24015697
- IRF6 (interferon regulatory factor 6): PMID 21036589, 22181074, 19586999, 19602116, 23107686, 24481129
- ISYNA1 (inositol-3-phosphate synthase 1): PMID 21826167, 20416364, 21544063, 23008118, 23543313, 20735845
- KDR (kinase insert domain receptor): PMID 24337301, 21538846, 20346928, 21472456, 21472456
- LDHA (lactate dehydrogenase A): PMID 22381400, 24484683, 22521723, 22076575, 25006656, 20041424
- LEP (leptin): PMID 22749181, 23597175, 20605696, 25093015, 22127373, 23761791
- LYZ (lysozyme): PMID 22710368, 21985858, 19680766, 21300159, 23219698
- MAOB (monoamine oxidase B): PMID 20472400, 20472400, 22887993, 22887993, 20197647
- MAPK3 (mitogen-activated protein kinase 3): PMID 23845383, 21198541, 24139263, 24366444, 21973165, 22101170
- MMP2 (matrix metallopeptidase 2): PMID 21388137, 21787753, 22082235, 22082235, 23129147, 22923287
- MMP9 (matrix metallopeptidase 9): PMID 22322481, 24606444, 24606444, 21388137, 22970715, 24338484
- MPO (myeloperoxidase): PMID 21985858, 25051300, 24015697, 21300159, 22836624, 21082353
- MTG1 (mitochondrial ribosome associated GTPase 1): PMID 23631490, 24464784, 21964320, 20708377, 21431364, 21498061
- MTOR (mechanistic target of rapamycin kinase): PMID 20521272, 20140007, 21300025, 24988187, 20490689
- NELFCD (negative elongation factor complex member C/D): PMID 22020144, 19616927, 24754510, 23276926, 22056360
- NFKB1 (nuclear factor kappa B subunit 1): PMID 20511670, 19897286, 20628004, 20175943, 20064606, 19602116
- NFKB2 (nuclear factor kappa B subunit 2): PMID 22322481, 24606444, 22111071, 20064606, 19602116, 21776820
- NONO (non-POU domain containing octamer binding): PMID 22737906, 22737906, 21750208, 21750208, 21641991
- NSG1 (neuronal vesicle trafficking associated 1): PMID 21633670, 22017262, 22814742, 20553906, 23476648, 20686382
- OPTN (optineurin): PMID 24096104, 21787753, 21344174, 20487003, 20176036, 21682898
- PAK3 (p21 (RAC1) activated kinase 3): PMID 22017262, 22552582, 22114073, 21209038, 21199169, 21199169
- PALS2 (protein associated with LIN7 2, MAGUK p55 family member): PMID 20108331, 22422705, 24465854, 23748761, 24452912, 21766215
- PCNA (proliferating cell nuclear antigen): PMID 21516136, 23860894, 19861145, 24511000, 19819432, 22923012
- PDXP (pyridoxal phosphatase): PMID 22329198, 22849293, 22849293, 24444391, 24444391
- PGP (phosphoglycolate phosphatase): PMID 23357370, 24855338, 23281928, 22043989, 23110507, 23808158
- PHETA1 (PH domain containing endocytic trafficking adaptor 1): PMID 23971865, 22730927, 22976781, 23276926, 21827739
- PNPLA3 (patatin like domain 3, 1-acylglycerol-3-phosphate O-acyltransferase): PMID 20953616, 21773013, 21547847, 21631956, 22749181, 22144918
- POLD4 (DNA polymerase delta 4, accessory subunit): PMID 24712558, 21328612, 20546800, 24139263, 20176036, 22923287
- PPARG (peroxisome proliferator activated receptor gamma): PMID 21782236, 20830241, 21671856, 21787753, 23638734, 21978785
- PRDX2 (peroxiredoxin 2): PMID 21340011, 21340011, 23386614, 24011243, 25069610
- PRRT2 (proline rich transmembrane protein 2): PMID 22257159, 20056894, 21827748, 23348740, 23870286, 24421757
- PTGS1 (prostaglandin-endoperoxide synthase 1): PMID 22700821, 21864060, 21787753, 24009859, 22328955
- PTK2B (protein tyrosine kinase 2 beta): PMID 20417490, 20197647, 21982437, 24148349, 20112301
- REXO1L1P (REXO1 like 1, pseudogene): PMID 23194532, 23098525, 20041424, 24520184, 20096321
- RHO (rhodopsin): PMID 22974415, 20471452, 20725560, 21997135, 20671276, 23662958
- RNASEH2A (ribonuclease H2 subunit A): PMID 23140294, 20078855, 23096708, 21633184, 21633184, 24343902
- ROS1 (ROS proto-oncogene 1, receptor tyrosine kinase): PMID 23993592, 22564432, 21434871, 23912326, 20951799, 22324774
- SETD2 (SET domain containing 2, histone lysine methyltransferase): PMID 24558360, 20830241, 23638734, 24008975, 22307971
- SLC17A5 (solute carrier family 17 member 5): PMID 23961148, 20092986, 22019691, 23515587, 20863672
- SLC25A20 (solute carrier family 25 member 20): PMID 21739364, 20682303, 21434871, 23458739, 24193141, 25020544
- SLC26A1 (solute carrier family 26 member 1): PMID 20116658, 22960141, 20554899, 20554899, 21766215, 24378064
- SLC7A1 (solute carrier family 7 member 1): PMID 23896702, 23122606, 23243444, 22228422, 20159951, 19777505
- SOD1 (superoxide dismutase 1): PMID 23122606, 22342836, 19777505, 22970715, 19910173, 19682872
- STAT3 (signal transducer and activator of transcription 3): PMID 24966947, 22020144, 24634598, 19616927, 24065300, 24065300
- TAOK1 (TAO kinase 1): PMID 24746834, 21480506, 23141425, 21082860, 20064606, 21544063
- TCOF1 (treacle ribosome biogenesis factor 1): PMID 20505988, 20505988, 24069935, 22000973, 21411498, 21827739
- TLR4 (toll like receptor 4): PMID 20511545, 23431242, 24481129, 24481129, 24373695, 22960171
- TNF (tumor necrosis factor): PMID 20463965, 21633184, 21139292, 21861859, 20817945, 21997135
- TP53 (tumor protein p53): PMID 23483203, 22174618, 22573016, 23313191, 21167021, 24065519
- TRAPPC9 (trafficking protein particle complex subunit 9): PMID 22095883, 21520950, 22000580, 21365858, 23107686
- TSC1 (TSC complex subunit 1): PMID 21177307, 20952761, 22017262, 23192662, 21300025, 22552582
- TYRP1 (tyrosinase related protein 1): PMID 20108331, 20144691, 22050122, 23008118, 21180609
- VCAM1 (vascular cell adhesion molecule 1): PMID 20487003, 20487003, 22137262, 22137262, 22570747, 20605696
- VEGFA (vascular endothelial growth factor A): PMID 22974425, 23646788, 21671856, 24008975, 21997135, 22057492
